S-Adenosyl-L-Homocysteine
Homo sapiens, Harmonizome dataset DrugBank Drug Targets

The S-adenosyl derivative of L-homocysteine. (Chemical Entities of Biological Interest Ontology, CHEBI_16680)

Link: http://www.drugbank.ca/drugs/DB01752
Set type: drug
Association: protein-drug associations by manual literature curation
Measurement: association by literature curation

Genes (11):
- GNMT (glycine N-methyltransferase)
- SETD7 (SET domain containing 7, histone lysine methyltransferase)
- PRMT1 (protein arginine methyltransferase 1)
- PRMT3 (protein arginine methyltransferase 3)
- HNMT (histamine N-methyltransferase)
- GAMT (guanidinoacetate N-methyltransferase)
- COMTD1 (catechol-O-methyltransferase domain containing 1)
- PNMT (phenylethanolamine N-methyltransferase)
- TRDMT1 (tRNA aspartic acid methyltransferase 1)
- PCMT1 (protein-L-isoaspartate (D-aspartate) O-methyltransferase)
- DPH5 (diphthamide biosynthesis 5)
